Organism: Arabidopsis thaliana
Source: Plant Cistrome DAP-seq (O'Malley et al. 2016) (part 1 of 2)
Assay: DAP-seq on native, methylated leaf genomic DNA
Peaks: 15728
Target rule: peak summit from 1,000 bp upstream to 200 bp downstream of the gene start

Genes with a peak near their start (5724):
2-Cys Prx B, 3BETAHSD/D2, 3xHMG-box1, 5PTase12, A/N-InvF, A7, AAC1, AAC2, AAC3, AAE1, AAE14, AAE17, AAO3, AAP2, AAP8, AAPT2, AAT, AATP1, ABAP1, ABCB1, ABCB13, ABCB18, ABCB20, ABCB21, ABCB26,
ABCE2, ABCE3, ABCF1, ABCF5, ABCG15, ABCG21, ABCG31, ABCG34, ABCG35, ABCG5, ABCI11, ABCI17, ABCI19, ABCI20, ABCI21, ABI2, ABIL2, ABO1, ACA1, ACA11, ACA7, ACA8, ACAT2, ACBP4, ACD11,
ACD2, ACD32.1, ACHT2, ACLA-3, ACO1, ACP4, ACR11, ACR8, ACS10, ACT11, ACT12, ACT2, ACT7, ACX2, ACX4, ACX6, ADC2, ADF10, ADF4, ADG1, ADK, ADL6, ADR1-L2, ADT6, AFP1,
AGC1.5, AGC1.7, AGD6, AGD7, AGG3, AGL101, AGL104, AGL105, AGL30, AGL42, AGL56, AGL65, AGL75, AGL77, AGL89, AGL93, AGL94, AGL99, AGO2, AGP13, AGP15, AGP16, AGP18, AGP25, AGP41,
AGP5, AGP6, AGT3, AHG1, AHL18, AHP2, AIR9, AIRP2, AKN2, AKR2, AKR4C10, AKR4C11, AKR4C8, AL1, ALA2, ALA3, ALAAT2, ALDH10A9, ALDH22A1, ALDH7B4, ALE2, ALF4, ALG10, ALG12, ALG3,
ALN, ALPHA-SNAP2, ALS3, ALY3, AME3, AMK2, AMSH1, AMSH2, AMT1;4, AMT1;5, AMY3, ANN5, ANNAT8, AOAT2, AOX1A, AOX1C, AOX2, AP19, APC11, APC4, APC7, APEM9, APG10, APK4, APL1,
APL3, APM1, APO1, APP1, APPR6, APS2, APS3, APS4, APT2, APT3, APTX, APX1, APX6, ARA1, ARA12, ARC3, ARC5, ARF2, ARFA1B, ARFA1D, ARFA1F, ARFB1C, ARFD1A, ARI3, ARI8,
ARI9, ARK2, ARL1, ARLA1D, ARP1, ARP4, ARP6, ARP7, AS2, ASA2, ASIL1, ASL9, ASN1, ASP1, ASP5, ASPGA1, AT-HSFA5, AT1G01260, AT1G01355, AT1G01400, AT1G01540, AT1G01570, AT1G01640, AT1G01760, AT1G01770,
AT1G01810, AT1G01910, AT1G01920, AT1G01930, AT1G01940, AT1G02020, AT1G02074, AT1G02270, AT1G02330, AT1G02405, AT1G02410, AT1G02710, AT1G02740, AT1G02750, AT1G02813, AT1G02816, AT1G02965, AT1G03030, AT1G03070, AT1G03150, AT1G03260, AT1G03270, AT1G03365, AT1G03440, AT1G03510,
AT1G03515, AT1G03520, AT1G03540, AT1G03560, AT1G03687, AT1G03710, AT1G03743, AT1G03746, AT1G03810, AT1G03820, AT1G03920, AT1G03935, AT1G04150, AT1G04290, AT1G04340, AT1G04350, AT1G04390, AT1G04420, AT1G04445, AT1G04470, AT1G04540, AT1G04590, AT1G04670, AT1G04684, AT1G04840,
AT1G04910, AT1G04945, AT1G05030, AT1G05060, AT1G05136, AT1G05205, AT1G05210, AT1G05270, AT1G05380, AT1G05450, AT1G05510, AT1G05520, AT1G05562, AT1G05660, AT1G05670, AT1G05790, AT1G05805, AT1G05840, AT1G05860, AT1G05870, AT1G05950, AT1G05960, AT1G05980, AT1G05990, AT1G06002,
AT1G06020, AT1G06030, AT1G06135, AT1G06420, AT1G06470, AT1G06710, AT1G06830, AT1G06960, AT1G07020, AT1G07040, AT1G07080, AT1G07119, AT1G07170, AT1G07210, AT1G07270, AT1G07280, AT1G07310, AT1G07400, AT1G07470, AT1G07476, AT1G07705, AT1G07747, AT1G07795, AT1G07885, AT1G07970,
AT1G07985, AT1G08032, AT1G08270, AT1G08280, AT1G08410, AT1G08710, AT1G08870, AT1G08890, AT1G09010, AT1G09157, AT1G09190, AT1G09195, AT1G09200, AT1G09300, AT1G09400, AT1G09410, AT1G09520, AT1G09600, AT1G09625, AT1G09640, AT1G09710, AT1G09800, AT1G09995, AT1G10090, AT1G10110,
AT1G10180, AT1G10340, AT1G10385, AT1G10417, AT1G10530, AT1G10580, AT1G10586, AT1G10590, AT1G10650, AT1G10720, AT1G10730, AT1G10790, AT1G10800, AT1G10810, AT1G10865, AT1G10900, AT1G10980, AT1G11010, AT1G11020, AT1G11040, AT1G11050, AT1G11100, AT1G11110, AT1G11175, AT1G11220,
AT1G11230, AT1G11370, AT1G11380, AT1G11480, AT1G11510, AT1G11520, AT1G11540, AT1G11560, AT1G11640, AT1G11684, AT1G11690, AT1G11700, AT1G11950, AT1G11990, AT1G12244, AT1G12310, AT1G12470, AT1G12590, AT1G12630, AT1G12730, AT1G12845, AT1G12855, AT1G12990, AT1G13350, AT1G13360,
AT1G13370, AT1G13610, AT1G13755, AT1G13780, AT1G13820, AT1G13880, AT1G13910, AT1G13970, AT1G14010, AT1G14048, AT1G14205, AT1G14225, AT1G14230, AT1G14390, AT1G14450, AT1G14560, AT1G14640, AT1G14670, AT1G14680, AT1G14910, AT1G14930, AT1G14950, AT1G14970, AT1G15015, AT1G15090,
AT1G15130, AT1G15150, AT1G15165, AT1G15170, AT1G15230, AT1G15240, AT1G15270, AT1G15280, AT1G15590, AT1G15710, AT1G15770, AT1G15825, AT1G15830, AT1G15870, AT1G15890, AT1G15900, AT1G15930, AT1G15970, AT1G16000, AT1G16022, AT1G16040, AT1G16170, AT1G16180, AT1G16260, AT1G16270,
AT1G16290, AT1G16310, AT1G16430, AT1G16445, AT1G16500, AT1G16520, AT1G16560, AT1G16740, AT1G16790, AT1G16820, AT1G16825, AT1G16830, AT1G16840, AT1G16870, AT1G17130, AT1G17160, AT1G17340, AT1G17345, AT1G17350, AT1G17360, AT1G17450, AT1G17490, AT1G17520, AT1G17570, AT1G17610,
AT1G17620, AT1G17670, AT1G17680, AT1G17790, AT1G18265, AT1G18270, AT1G18280, AT1G18290, AT1G18415, AT1G18430, AT1G18440, AT1G18460, AT1G18530, AT1G18560, AT1G18610, AT1G18660, AT1G18745, AT1G18830, AT1G18910, AT1G18940, AT1G18950, AT1G19000, AT1G19110, AT1G19130, AT1G19190,
AT1G19200, AT1G19210, AT1G19240, AT1G19290, AT1G19450, AT1G19470, AT1G19490, AT1G19500, AT1G19550, AT1G19680, AT1G19690, AT1G19900, AT1G19970, AT1G19980, AT1G20040, AT1G20065, AT1G20070, AT1G20100, AT1G20110, AT1G20132, AT1G20225, AT1G20230, AT1G20270, AT1G20280, AT1G20290,
AT1G20300, AT1G20380, AT1G20515, AT1G20750, AT1G20760, AT1G20816, AT1G20890, AT1G21160, AT1G21200, AT1G21280, AT1G21281, AT1G21320, AT1G21323, AT1G21327, AT1G21350, AT1G21400, AT1G21475, AT1G21610, AT1G21680, AT1G21722, AT1G21770, AT1G21780, AT1G21920, AT1G21960, AT1G21975,
AT1G22180, AT1G22200, AT1G22270, AT1G22520, AT1G22600, AT1G22651, AT1G22660, AT1G22720, AT1G22730, AT1G22750, AT1G22850, AT1G22860, AT1G22882, AT1G22950, AT1G22960, AT1G23037, AT1G23070, AT1G23100, AT1G23201, AT1G23280, AT1G23350, AT1G23410, AT1G23465, AT1G23700, AT1G23710,
AT1G23724, AT1G23770, AT1G23780, AT1G23960, AT1G23965, AT1G24030, AT1G24040, AT1G24050, AT1G24159, AT1G24230, AT1G24240, AT1G24265, AT1G24310, AT1G24350, AT1G24485, AT1G24510, AT1G24620, AT1G25472, AT1G25480, AT1G25520, AT1G25530, AT1G25570, AT1G26200, AT1G26218, AT1G26220,
AT1G26300, AT1G26490, AT1G26500, AT1G26530, AT1G26640, AT1G26650, AT1G26920, AT1G26970, AT1G27050, AT1G27060, AT1G27150, AT1G27410, AT1G27420, AT1G27520, AT1G27530, AT1G27540, AT1G27590, AT1G27640, AT1G27752, AT1G27880, AT1G27890, AT1G28007, AT1G28020, AT1G28030, AT1G28060,
AT1G28140, AT1G28180, AT1G28281, AT1G28395, AT1G28410, AT1G28530, AT1G28540, AT1G28570, AT1G28600, AT1G28700, AT1G28760, AT1G28815, AT1G29041, AT1G29220, AT1G29250, AT1G29840, AT1G29850, AT1G29880, AT1G29960, AT1G30070, AT1G30240, AT1G30290, AT1G30300, AT1G30475, AT1G30515,
AT1G30590, AT1G30630, AT1G30640, AT1G30680, AT1G30700, AT1G30910, AT1G30990, AT1G31163, AT1G31220, AT1G31240, AT1G31450, AT1G31490, AT1G31750, AT1G31760, AT1G31940, AT1G32140, AT1G32160, AT1G32172, AT1G32220, AT1G32290, AT1G32385, AT1G32420, AT1G32710, AT1G32760, AT1G32920,
AT1G33050, AT1G33265, AT1G33290, AT1G33330, AT1G33350, AT1G33360, AT1G33415, AT1G33430, AT1G33480, AT1G33612, AT1G33750, AT1G33760, AT1G33780, AT1G33840, AT1G33890, AT1G33900, AT1G34150, AT1G34300, AT1G34315, AT1G34360, AT1G34418, AT1G34560, AT1G35350, AT1G36950, AT1G36980,
AT1G42430, AT1G42480, AT1G43005, AT1G43810, AT1G43860, AT1G44125, AT1G44414, AT1G44740, AT1G45010, AT1G45150, AT1G45160, AT1G45165, AT1G45180, AT1G45248, AT1G45332, AT1G45403, AT1G45545, AT1G47310, AT1G47380, AT1G47497, AT1G48160, AT1G48170, AT1G48200, AT1G48210, AT1G48280,
AT1G48315, AT1G48390, AT1G48530, AT1G48540, AT1G48550, AT1G48560, AT1G48580, AT1G48770, AT1G48950, AT1G49000, AT1G49015, AT1G49330, AT1G49380, AT1G49520, AT1G49570, AT1G49580, AT1G49650, AT1G49830, AT1G49850, AT1G49920, AT1G49930, AT1G50040, AT1G50140, AT1G50270, AT1G50380,
AT1G50440, AT1G50450, AT1G50510, AT1G50620, AT1G50720, AT1G50730, AT1G50980, AT1G51055, AT1G51210, AT1G51350, AT1G51370, AT1G51550, AT1G51560, AT1G51823, AT1G51840, AT1G51930, AT1G52200, AT1G52300, AT1G52310, AT1G52380, AT1G52550, AT1G52590, AT1G52600, AT1G52640, AT1G52650,
AT1G52710, AT1G52730, AT1G52860, AT1G52910, AT1G52930, AT1G53010, AT1G53080, AT1G53250, AT1G53366, AT1G53370, AT1G53530, AT1G53542, AT1G53560, AT1G53620, AT1G53640, AT1G53645, AT1G53710, AT1G53780, AT1G53820, AT1G53935, AT1G54050, AT1G54070, AT1G54110, AT1G54200, AT1G54260,
AT1G54290, AT1G54300, AT1G54320, AT1G54620, AT1G54700, AT1G54850, AT1G55040, AT1G55090, AT1G55152, AT1G55160, AT1G55265, AT1G55365, AT1G55546, AT1G55630, AT1G55770, AT1G55790, AT1G55805, AT1G55820, AT1G55880, AT1G56020, AT1G56080, AT1G56085, AT1G56140, AT1G56150, AT1G56180,
AT1G56190, AT1G56290, AT1G56380, AT1G56385, AT1G57540, AT1G57550, AT1G57613, AT1G57850, AT1G59550, AT1G59722, AT1G59725, AT1G59835, AT1G59860, AT1G59865, AT1G59910, AT1G59960, AT1G59970, AT1G60370, AT1G60410, AT1G60670, AT1G60690, AT1G60720, AT1G60750, AT1G60995, AT1G61000,
AT1G61060, AT1G61280, AT1G61460, AT1G61470, AT1G61500, AT1G61667, AT1G61780, AT1G61790, AT1G61880, AT1G61920, AT1G61930, AT1G61960, AT1G61970, AT1G62030, AT1G62270, AT1G62350, AT1G62420, AT1G62730, AT1G62820, AT1G62970, AT1G63170, AT1G63190, AT1G63230, AT1G63290, AT1G63850,
AT1G63855, AT1G63870, AT1G63980, AT1G64185, AT1G64190, AT1G64430, AT1G64600, AT1G64610, AT1G64628, AT1G64700, AT1G64760, AT1G64880, AT1G64890, AT1G65010, AT1G65050, AT1G65080, AT1G65130, AT1G65140, AT1G65760, AT1G65950, AT1G66245, AT1G66300, AT1G66345, AT1G66500, AT1G66510,
AT1G66610, AT1G66620, AT1G66650, AT1G66820, AT1G66855, AT1G66890, AT1G67160, AT1G67170, AT1G67280, AT1G67360, AT1G67365, AT1G67400, AT1G67460, AT1G67470, AT1G67480, AT1G67510, AT1G67680, AT1G67690, AT1G67760, AT1G67850, AT1G67860, AT1G67950, AT1G68200, AT1G68230, AT1G68238,
AT1G68360, AT1G68526, AT1G68580, AT1G68630, AT1G68680, AT1G68710, AT1G68770, AT1G68862, AT1G68872, AT1G68940, AT1G68960, AT1G69030, AT1G69070, AT1G69210, AT1G69330, AT1G69340, AT1G69350, AT1G69480, AT1G69485, AT1G69587, AT1G69800, AT1G69890, AT1G70000, AT1G70130, AT1G70209,
AT1G70220, AT1G70350, AT1G70360, AT1G70420, AT1G70570, AT1G70600, AT1G70750, AT1G70790, AT1G70949, AT1G70950, AT1G71000, AT1G71110, AT1G71180, AT1G71210, AT1G71350, AT1G71370, AT1G71420, AT1G71460, AT1G71470, AT1G71490, AT1G71528, AT1G71530, AT1G71680, AT1G71730, AT1G71740,
AT1G71780, AT1G71810, AT1G71850, AT1G71865, AT1G71950, AT1G72080, AT1G72090, AT1G72100, AT1G72130, AT1G72160, AT1G72170, AT1G72190, AT1G72270, AT1G72500, AT1G72510, AT1G72530, AT1G72620, AT1G72740, AT1G72800, AT1G72820, AT1G72840, AT1G72850, AT1G72860, AT1G73050, AT1G73090,
AT1G73130, AT1G73160, AT1G73320, AT1G73325, AT1G73340, AT1G73480, AT1G73530, AT1G73550, AT1G73560, AT1G73570, AT1G73630, AT1G73700, AT1G73750, AT1G73760, AT1G73770, AT1G73860, AT1G73875, AT1G73885, AT1G73920, AT1G73970, AT1G74060, AT1G74130, AT1G74140, AT1G74240, AT1G74250,
AT1G74330, AT1G74370, AT1G74390, AT1G74400, AT1G74545, AT1G74640, AT1G74730, AT1G74780, AT1G74860, AT1G74929, AT1G75070, AT1G75200, AT1G75210, AT1G75290, AT1G75295, AT1G75335, AT1G75590, AT1G75670, AT1G75717, AT1G75730, AT1G75740, AT1G75810, AT1G75860, AT1G75870, AT1G75890,
AT1G75980, AT1G76050, AT1G76110, AT1G76140, AT1G76185, AT1G76230, AT1G76280, AT1G76400, AT1G76405, AT1G76510, AT1G76570, AT1G76640, AT1G76740, AT1G76770, AT1G76840, AT1G76910, AT1G76954, AT1G76965, AT1G77030, AT1G77170, AT1G77280, AT1G77370, AT1G77405, AT1G77420, AT1G77480,
AT1G77540, AT1G77620, AT1G77660, AT1G77730, AT1G77770, AT1G77940, AT1G78140, AT1G78150, AT1G78190, AT1G78280, AT1G78450, AT1G78560, AT1G78620, AT1G78640, AT1G78750, AT1G78760, AT1G78780, AT1G78890, AT1G78910, AT1G78922, AT1G78990, AT1G78995, AT1G79010, AT1G79070, AT1G79075,
AT1G79080, AT1G79130, AT1G79190, AT1G79220, AT1G79260, AT1G79290, AT1G79300, AT1G79520, AT1G79540, AT1G79600, AT1G79640, AT1G79660, AT1G79870, AT1G79980, AT1G80030, AT1G80060, AT1G80130, AT1G80140, AT1G80170, AT1G80180, AT1G80230, AT1G80250, AT1G80400, AT1G80470, AT1G80530,
AT1G80580, AT1G80610, AT1G80745, AT2G01008, AT2G01010, AT2G01020, AT2G01021, AT2G01023, AT2G01060, AT2G01070, AT2G01260, AT2G01275, AT2G01310, AT2G01330, AT2G01422, AT2G01460, AT2G01580, AT2G01600, AT2G01720, AT2G01740, AT2G01780, AT2G01800, AT2G01810, AT2G02050, AT2G02061,
AT2G02160, AT2G02370, AT2G02440, AT2G02510, AT2G03360, AT2G03410, AT2G03510, AT2G03610, AT2G03630, AT2G03660, AT2G03667, AT2G04090, AT2G04230, AT2G04360, AT2G04410, AT2G04420, AT2G04540, AT2G04570, AT2G04740, AT2G04830, AT2G04840, AT2G04845, AT2G04900, AT2G05120, AT2G05220,
AT2G05500, AT2G05600, AT2G05720, AT2G05765, AT2G05920, AT2G07170, AT2G07687, AT2G10450, AT2G12461, AT2G13422, AT2G13550, AT2G13690, AT2G14110, AT2G14115, AT2G14255, AT2G14289, AT2G14460, AT2G14860, AT2G14880, AT2G15555, AT2G15610, AT2G16230, AT2G16240, AT2G16520, AT2G16750,
AT2G17020, AT2G17030, AT2G17210, AT2G17350, AT2G17360, AT2G17580, AT2G17630, AT2G17650, AT2G17660, AT2G17670, AT2G17710, AT2G17760, AT2G17787, AT2G17845, AT2G18070, AT2G18190, AT2G18540, AT2G18721, AT2G18735, AT2G18740, AT2G18920, AT2G18930, AT2G19180, AT2G19270, AT2G19280,
AT2G19350, AT2G19410, AT2G19630, AT2G19710, AT2G19880, AT2G19893, AT2G19910, AT2G19920, AT2G19930, AT2G19940, AT2G19960, AT2G19970, AT2G20110, AT2G20250, AT2G20270, AT2G20350, AT2G20360, AT2G20400, AT2G20465, AT2G20470, AT2G20620, AT2G20670, AT2G20710, AT2G20760, AT2G20784,
AT2G20805, AT2G20930, AT2G20940, AT2G20950, AT2G20970, AT2G21010, AT2G21235, AT2G21290, AT2G21300, AT2G21430, AT2G21630, AT2G21680, AT2G21690, AT2G21700, AT2G21720, AT2G21780, AT2G21930, AT2G21980, AT2G22050, AT2G22080, AT2G22110, AT2G22120, AT2G22201, AT2G22241, AT2G22400,
AT2G22530, AT2G22650, AT2G22660, AT2G22730, AT2G22820, AT2G22821, AT2G23118, AT2G23120, AT2G23160, AT2G23348, AT2G23370, AT2G23520, AT2G23650, AT2G23680, AT2G23790, AT2G23890, AT2G24030, AT2G24060, AT2G24170, AT2G24285, AT2G24290, AT2G24310, AT2G24350, AT2G24370, AT2G24380,
AT2G24390, AT2G24410, AT2G24420, AT2G24440, AT2G24550, AT2G24650, AT2G24780, AT2G24945, AT2G24970, AT2G25130, AT2G25190, AT2G25280, AT2G25430, AT2G25460, AT2G25570, AT2G25610, AT2G25740, AT2G25800, AT2G25870, AT2G25964, AT2G26090, AT2G26355, AT2G26940, AT2G26970, AT2G27090,
AT2G27180, AT2G27200, AT2G27280, AT2G27285, AT2G27330, AT2G27340, AT2G27390, AT2G27410, AT2G27460, AT2G27680, AT2G27850, AT2G27930, AT2G28050, AT2G28120, AT2G28390, AT2G28460, AT2G28600, AT2G28680, AT2G28720, AT2G28780, AT2G29020, AT2G29040, AT2G29430, AT2G29500, AT2G29510,
AT2G29605, AT2G29628, AT2G29679, AT2G29820, AT2G29910, AT2G30100, AT2G30150, AT2G30160, AT2G30180, AT2G30220, AT2G30320, AT2G30350, AT2G30362, AT2G30480, AT2G30550, AT2G30650, AT2G30680, AT2G30720, AT2G30780, AT2G30960, AT2G31141, AT2G31370, AT2G31410, AT2G31490, AT2G31800,
AT2G31810, AT2G31902, AT2G31945, AT2G31981, AT2G32040, AT2G32060, AT2G32220, AT2G32295, AT2G32340, AT2G32360, AT2G32470, AT2G32820, AT2G32870, AT2G32970, AT2G33090, AT2G33180, AT2G33220, AT2G33250, AT2G33255, AT2G33280, AT2G33360, AT2G33430, AT2G33490, AT2G33509, AT2G33510,
AT2G33847, AT2G34010, AT2G34160, AT2G34210, AT2G34270, AT2G34280, AT2G34357, AT2G34450, AT2G34580, AT2G34590, AT2G34820, AT2G34910, AT2G34930, AT2G34970, AT2G34985, AT2G34990, AT2G35090, AT2G35155, AT2G35200, AT2G35450, AT2G35460, AT2G35480, AT2G35490, AT2G35540, AT2G35605,
AT2G35658, AT2G35733, AT2G35736, AT2G35738, AT2G35810, AT2G35820, AT2G35830, AT2G35850, AT2G35880, AT2G35900, AT2G35945, AT2G36130, AT2G36140, AT2G36150, AT2G36210, AT2G36240, AT2G36261, AT2G36300, AT2G36330, AT2G36485, AT2G36510, AT2G36570, AT2G36580, AT2G36815, AT2G36885,
AT2G37000, AT2G37020, AT2G37035, AT2G37160, AT2G37190, AT2G37195, AT2G37240, AT2G37290, AT2G37310, AT2G37320, AT2G37470, AT2G37478, AT2G37480, AT2G37540, AT2G37555, AT2G37580, AT2G37585, AT2G37650, AT2G37660, AT2G37680, AT2G37690, AT2G37730, AT2G37750, AT2G37800, AT2G37840,
AT2G37890, AT2G37990, AT2G38010, AT2G38150, AT2G38152, AT2G38255, AT2G38304, AT2G38350, AT2G38365, AT2G38410, AT2G38420, AT2G38450, AT2G38480, AT2G38500, AT2G38510, AT2G38690, AT2G38695, AT2G38780, AT2G38820, AT2G39040, AT2G39100, AT2G39160, AT2G39260, AT2G39270, AT2G39280,
AT2G39390, AT2G39400, AT2G39415, AT2G39420, AT2G39430, AT2G39500, AT2G39580, AT2G39620, AT2G39670, AT2G39750, AT2G39850, AT2G39851, AT2G39865, AT2G39870, AT2G40085, AT2G40290, AT2G40316, AT2G40430, AT2G40450, AT2G40480, AT2G40560, AT2G40580, AT2G40640, AT2G40650, AT2G40660,
AT2G40700, AT2G40980, AT2G40990, AT2G41080, AT2G41082, AT2G41160, AT2G41178, AT2G41190, AT2G41231, AT2G41250, AT2G41330, AT2G41342, AT2G41360, AT2G41380, AT2G41445, AT2G41475, AT2G41550, AT2G41670, AT2G41750, AT2G41760, AT2G41790, AT2G41810, AT2G41830, AT2G41835, AT2G41945,
AT2G41960, AT2G41970, AT2G42080, AT2G42110, AT2G42230, AT2G42240, AT2G42310, AT2G42370, AT2G42510, AT2G42550, AT2G42670, AT2G42730, AT2G42750, AT2G42770, AT2G42780, AT2G42910, AT2G42940, AT2G42950, AT2G42990, AT2G43110, AT2G43150, AT2G43270, AT2G43280, AT2G43320, AT2G43340,
AT2G43375, AT2G43386, AT2G43390, AT2G43420, AT2G43465, AT2G43470, AT2G43535, AT2G43550, AT2G43640, AT2G43700, AT2G43760, AT2G43770, AT2G43780, AT2G43990, AT2G44020, AT2G44030, AT2G44060, AT2G44320, AT2G44370, AT2G44380, AT2G44390, AT2G44400, AT2G44525, AT2G44600, AT2G44640,
AT2G44660, AT2G44700, AT2G44710, AT2G44730, AT2G44735, AT2G44760, AT2G44830, AT2G44860, AT2G44940, AT2G45030, AT2G45060, AT2G45135, AT2G45161, AT2G45260, AT2G45290, AT2G45320, AT2G45540, AT2G45600, AT2G45620, AT2G45670, AT2G45685, AT2G45710, AT2G45720, AT2G45730, AT2G45780,
AT2G45820, AT2G45860, AT2G45870, AT2G46000, AT2G46040, AT2G46050, AT2G46100, AT2G46120, AT2G46140, AT2G46170, AT2G46192, AT2G46220, AT2G46290, AT2G46300, AT2G46308, AT2G46494, AT2G46540, AT2G46630, AT2G47115, AT2G47150, AT2G47200, AT2G47210, AT2G47330, AT2G47340, AT2G47350,
AT2G47380, AT2G47570, AT2G47680, AT2G47690, AT2G47830, AT2G47844, AT2G47850, AT2G47870, AT2G47960, AT2G48000, AT2G48020, AT2G48060, AT2G48080, AT2G48090, AT2G48100, AT2G48130, AT3G01010, AT3G01015, AT3G01085, AT3G01160, AT3G01170, AT3G01210, AT3G01319, AT3G01360, AT3G01400,
AT3G01410, AT3G01430, AT3G01435, AT3G01450, AT3G01513, AT3G01520, AT3G01580, AT3G01620, AT3G01660, AT3G01820, AT3G01830, AT3G02270, AT3G02330, AT3G02390, AT3G02420, AT3G02468, AT3G02480, AT3G02490, AT3G02555, AT3G02560, AT3G02650, AT3G02700, AT3G02710, AT3G02790, AT3G02840,
AT3G02880, AT3G02890, AT3G03020, AT3G03180, AT3G03272, AT3G03280, AT3G03290, AT3G03320, AT3G03341, AT3G03350, AT3G03460, AT3G03560, AT3G03570, AT3G03580, AT3G03590, AT3G03610, AT3G03620, AT3G03626, AT3G03920, AT3G03970, AT3G04040, AT3G04170, AT3G04310, AT3G04330, AT3G04350,
AT3G04360, AT3G04640, AT3G04650, AT3G04750, AT3G04760, AT3G04780, AT3G04820, AT3G04830, AT3G04854, AT3G04890, AT3G04900, AT3G04930, AT3G05000, AT3G05390, AT3G05450, AT3G05550, AT3G05602, AT3G05700, AT3G05755, AT3G05760, AT3G05810, AT3G05940, AT3G06019, AT3G06160, AT3G06210,
AT3G06240, AT3G06310, AT3G06320, AT3G06335, AT3G06470, AT3G06520, AT3G06545, AT3G06590, AT3G06620, AT3G06630, AT3G06640, AT3G06760, AT3G06770, AT3G06780, AT3G06880, AT3G06970, AT3G06990, AT3G07025, AT3G07030, AT3G07055, AT3G07180, AT3G07185, AT3G07215, AT3G07250, AT3G07260,
AT3G07300, AT3G07310, AT3G07440, AT3G07522, AT3G07568, AT3G07580, AT3G07590, AT3G07760, AT3G07870, AT3G07920, AT3G07930, AT3G08610, AT3G08630, AT3G08640, AT3G08670, AT3G08740, AT3G08762, AT3G08890, AT3G08910, AT3G08920, AT3G08960, AT3G09020, AT3G09032, AT3G09035, AT3G09040,
AT3G09050, AT3G09200, AT3G09280, AT3G09380, AT3G09410, AT3G09430, AT3G09480, AT3G09500, AT3G09550, AT3G09570, AT3G09580, AT3G09585, AT3G09620, AT3G09630, AT3G09670, AT3G09690, AT3G09720, AT3G09730, AT3G09760, AT3G09800, AT3G09860, AT3G09925, AT3G09980, AT3G10030, AT3G10060,
AT3G10116, AT3G10180, AT3G10190, AT3G10330, AT3G10350, AT3G10439, AT3G10580, AT3G10590, AT3G10680, AT3G10810, AT3G10915, AT3G10950, AT3G10970, AT3G10980, AT3G11120, AT3G11130, AT3G11150, AT3G11250, AT3G11350, AT3G11390, AT3G11405, AT3G11470, AT3G11640, AT3G11690, AT3G11745,
AT3G11825, AT3G11920, AT3G11990, AT3G12100, AT3G12150, AT3G12260, AT3G12290, AT3G12320, AT3G12350, AT3G12385, AT3G12390, AT3G12440, AT3G12470, AT3G12502, AT3G12540, AT3G12585, AT3G12590, AT3G12620, AT3G12830, AT3G12860, AT3G12870, AT3G12880, AT3G12955, AT3G13061, AT3G13190,
AT3G13223, AT3G13224, AT3G13227, AT3G13280, AT3G13335, AT3G13410, AT3G13420, AT3G13662, AT3G13670, AT3G13680, AT3G13770, AT3G13845, AT3G13950, AT3G14075, AT3G14390, AT3G14480, AT3G14700, AT3G14750, AT3G14760, AT3G14780, AT3G14830, AT3G14860, AT3G14870, AT3G14890, AT3G14910,
AT3G14920, AT3G15040, AT3G15111, AT3G15140, AT3G15160, AT3G15180, AT3G15251, AT3G15260, AT3G15290, AT3G15351, AT3G15395, AT3G15440, AT3G15450, AT3G15460, AT3G15520, AT3G15534, AT3G15548, AT3G15604, AT3G15630, AT3G15710, AT3G15780, AT3G15830, AT3G15860, AT3G15920, AT3G15930,
AT3G16040, AT3G16117, AT3G16160, AT3G16200, AT3G16310, AT3G16370, AT3G16432, AT3G16565, AT3G16600, AT3G16650, AT3G16750, AT3G17140, AT3G17150, AT3G17160, AT3G17261, AT3G17270, AT3G17350, AT3G17530, AT3G17710, AT3G17712, AT3G17770, AT3G17780, AT3G17940, AT3G17998, AT3G18190,
AT3G18230, AT3G18250, AT3G18260, AT3G18280, AT3G18310, AT3G18350, AT3G18362, AT3G18560, AT3G18779, AT3G18840, AT3G18870, AT3G18880, AT3G18957, AT3G18960, AT3G19200, AT3G19274, AT3G19520, AT3G19630, AT3G19660, AT3G19663, AT3G19740, AT3G19780, AT3G19810, AT3G19870, AT3G19990,
AT3G20180, AT3G20360, AT3G20430, AT3G20650, AT3G20790, AT3G20870, AT3G21000, AT3G21215, AT3G21290, AT3G21320, AT3G21351, AT3G21371, AT3G21380, AT3G21540, AT3G21610, AT3G21660, AT3G21781, AT3G21790, AT3G21805, AT3G22020, AT3G22421, AT3G22490, AT3G22510, AT3G22520, AT3G22670,
AT3G22980, AT3G23170, AT3G23300, AT3G23310, AT3G23570, AT3G23660, AT3G23700, AT3G23760, AT3G23770, AT3G23930, AT3G24030, AT3G24068, AT3G24070, AT3G24120, AT3G24190, AT3G24260, AT3G24360, AT3G24420, AT3G24450, AT3G24480, AT3G24542, AT3G24580, AT3G24600, AT3G24690, AT3G24710,
AT3G24715, AT3G24820, AT3G24830, AT3G25120, AT3G25130, AT3G25210, AT3G25233, AT3G25240, AT3G25573, AT3G25577, AT3G25580, AT3G25610, AT3G25805, AT3G25855, AT3G25870, AT3G26010, AT3G26490, AT3G26550, AT3G26630, AT3G26670, AT3G26720, AT3G26730, AT3G26770, AT3G26782, AT3G26820,
AT3G26922, AT3G26935, AT3G26990, AT3G27050, AT3G27210, AT3G27230, AT3G27240, AT3G27270, AT3G27325, AT3G27330, AT3G27340, AT3G27520, AT3G27550, AT3G27680, AT3G27900, AT3G28040, AT3G28193, AT3G28320, AT3G28330, AT3G28480, AT3G28830, AT3G28956, AT3G28958, AT3G29040, AT3G29180,
AT3G29270, AT3G29310, AT3G29340, AT3G29644, AT3G30380, AT3G30580, AT3G31068, AT3G33530, AT3G36659, AT3G41761, AT3G41762, AT3G41768, AT3G41979, AT3G42148, AT3G42150, AT3G42630, AT3G42660, AT3G42860, AT3G43520, AT3G43710, AT3G43740, AT3G43750, AT3G43829, AT3G44150, AT3G44326,
AT3G44380, AT3G44428, AT3G44430, AT3G44450, AT3G44620, AT3G44690, AT3G44704, AT3G44805, AT3G44840, AT3G44955, AT3G45020, AT3G45040, AT3G45050, AT3G45210, AT3G45460, AT3G45540, AT3G45560, AT3G45570, AT3G45580, AT3G45638, AT3G45670, AT3G45740, AT3G45820, AT3G45830, AT3G45880,
AT3G45990, AT3G46070, AT3G46080, AT3G46210, AT3G46220, AT3G46240, AT3G46300, AT3G46450, AT3G46540, AT3G46630, AT3G46666, AT3G46668, AT3G46750, AT3G46810, AT3G46904, AT3G46920, AT3G46930, AT3G46950, AT3G46960, AT3G47070, AT3G47080, AT3G47210, AT3G47341, AT3G47610, AT3G47630,
AT3G47836, AT3G47850, AT3G48020, AT3G48080, AT3G48120, AT3G48195, AT3G48298, AT3G48380, AT3G48425, AT3G48440, AT3G48490, AT3G48600, AT3G48800, AT3G48810, AT3G48830, AT3G48860, AT3G48980, AT3G49050, AT3G49055, AT3G49060, AT3G49140, AT3G49160, AT3G49460, AT3G49540, AT3G49640,
AT3G49668, AT3G49744, AT3G49770, AT3G49830, AT3G49880, AT3G49930, AT3G49990, AT3G50040, AT3G50123, AT3G50230, AT3G50370, AT3G50380, AT3G50550, AT3G50682, AT3G50790, AT3G50800, AT3G50845, AT3G50850, AT3G50860, AT3G50880, AT3G50900, AT3G51057, AT3G51130, AT3G51135, AT3G51150,
AT3G51180, AT3G51190, AT3G51325, AT3G51700, AT3G51710, AT3G51870, AT3G51980, AT3G51990, AT3G52030, AT3G52110, AT3G52130, AT3G52240, AT3G52345, AT3G52350, AT3G52440, AT3G52470, AT3G52480, AT3G52520, AT3G52605, AT3G52730, AT3G52765, AT3G53075, AT3G53170, AT3G53235, AT3G53320,
AT3G53330, AT3G53360, AT3G53370, AT3G53430, AT3G53440, AT3G53490, AT3G53600, AT3G53640, AT3G53650, AT3G53668, AT3G53670, AT3G53680, AT3G53690, AT3G53840, AT3G53970, AT3G54000, AT3G54085, AT3G54100, AT3G54130, AT3G54150, AT3G54160, AT3G54250, AT3G54400, AT3G54470, AT3G54510,
AT3G54550, AT3G54625, AT3G54740, AT3G54910, AT3G54940, AT3G55020, AT3G55160, AT3G55170, AT3G55230, AT3G55240, AT3G55290, AT3G55540, AT3G55590, AT3G55600, AT3G55780, AT3G55810, AT3G55890, AT3G56020, AT3G56290, AT3G56300, AT3G56320, AT3G56350, AT3G56360, AT3G56460, AT3G56470,
AT3G56510, AT3G56570, AT3G56600, AT3G56830, AT3G56930, AT3G57072, AT3G57210, AT3G57220, AT3G57340, AT3G57350, AT3G57360, AT3G57440, AT3G57450, AT3G57470, AT3G57480, AT3G57490, AT3G57500, AT3G57580, AT3G57680, AT3G57750, AT3G57780, AT3G57970, AT3G58050, AT3G58110, AT3G58200,
AT3G58290, AT3G58400, AT3G58430, AT3G58530, AT3G58676, AT3G58700, AT3G58760, AT3G58795, AT3G58910, AT3G58930, AT3G58940, AT3G58980, AT3G59052, AT3G59160, AT3G59230, AT3G59290, AT3G59300, AT3G59430, AT3G59630, AT3G59640, AT3G59830, AT3G59840, AT3G59850, AT3G59890, AT3G59910,
AT3G60075, AT3G60200, AT3G60300, AT3G60380, AT3G60410, AT3G60480, AT3G60490, AT3G60540, AT3G60750, AT3G60860, AT3G60897, AT3G60910, AT3G60960, AT3G60972, AT3G60980, AT3G61010, AT3G61090, AT3G61100, AT3G61105, AT3G61160, AT3G61210, AT3G61260, AT3G61360, AT3G61370, AT3G61410,
AT3G61540, AT3G61560, AT3G61571, AT3G61700, AT3G61750, AT3G61763, AT3G61825, AT3G61870, AT3G61980, AT3G62000, AT3G62120, AT3G62160, AT3G62180, AT3G62200, AT3G62220, AT3G62245, AT3G62580, AT3G62590, AT3G62620, AT3G62640, AT3G62650, AT3G62710, AT3G62780, AT3G62790, AT3G62810,
AT3G62950, AT3G62960, AT3G63070, AT3G63290, AT3G63320, AT3G63360, AT3G63390, AT3G63400, AT3G66654, AT4G00030, AT4G00040, AT4G00085, AT4G00090, AT4G00160, AT4G00234, AT4G00290, AT4G00342, AT4G00530, AT4G00695, AT4G00752, AT4G00755, AT4G00880, AT4G00890, AT4G00905, AT4G00990,
AT4G01000, AT4G01023, AT4G01110, AT4G01230, AT4G01270, AT4G01328, AT4G01610, AT4G01700, AT4G01703, AT4G01735, AT4G01740, AT4G01760, AT4G01810, AT4G01865, AT4G01870, AT4G01910, AT4G01915, AT4G01925, AT4G01930, AT4G01935, AT4G01990, AT4G01995, AT4G02030, AT4G02190, AT4G02200,
AT4G02320, AT4G02340, AT4G02370, AT4G02405, AT4G02550, AT4G02555, AT4G02650, AT4G02655, AT4G02660, AT4G02690, AT4G02715, AT4G02720, AT4G02725, AT4G02760, AT4G02880, AT4G02900, AT4G02930, AT4G03010, AT4G03020, AT4G03100, AT4G03115, AT4G03120, AT4G03130, AT4G03135, AT4G03150,
AT4G03220, AT4G03295, AT4G03298, AT4G03470, AT4G03480, AT4G03490, AT4G03565, AT4G03610, AT4G03620, AT4G03630, AT4G04223, AT4G04480, AT4G05070, AT4G05090, AT4G05150, AT4G05160, AT4G05170, AT4G05470, AT4G06599, AT4G07408, AT4G08210, AT4G08240, AT4G08351, AT4G08540, AT4G08580,
AT4G08867, AT4G09160, AT4G09340, AT4G09420, AT4G09432, AT4G09440, AT4G09450, AT4G09630, AT4G09649, AT4G09670, AT4G09690, AT4G09750, AT4G10010, AT4G10030, AT4G10330, AT4G10550, AT4G10596, AT4G10680, AT4G10700, AT4G10740, AT4G10815, AT4G10940, AT4G10950, AT4G11320, AT4G11355,
AT4G11380, AT4G11560, AT4G11570, AT4G11670, AT4G11750, AT4G11870, AT4G11911, AT4G11930, AT4G11940, AT4G11990, AT4G12060, AT4G12220, AT4G12230, AT4G12432, AT4G12450, AT4G12590, AT4G12600, AT4G12640, AT4G12700, AT4G12710, AT4G12760, AT4G13170, AT4G13200, AT4G13210, AT4G13500,
AT4G13710, AT4G13820, AT4G13840, AT4G13955, AT4G14000, AT4G14096, AT4G14100, AT4G14145, AT4G14225, AT4G14226, AT4G14230, AT4G14240, AT4G14272, AT4G14280, AT4G14290, AT4G14300, AT4G14342, AT4G14345, AT4G14368, AT4G14380, AT4G14420, AT4G14490, AT4G14520, AT4G14530, AT4G14548,
AT4G14620, AT4G14622, AT4G14695, AT4G14720, AT4G14805, AT4G14840, AT4G14905, AT4G14990, AT4G15010, AT4G15020, AT4G15165, AT4G15450, AT4G15640, AT4G15650, AT4G15710, AT4G15715, AT4G15755, AT4G15765, AT4G15770, AT4G15790, AT4G15810, AT4G15830, AT4G15885, AT4G15955, AT4G16030

Regulon: LBD2 binding targets
Family: LOBAS2
Product: LOB domain-containing protein 2
GEO sample: GSM1925389
